Structure: nucleus subglomerulosis
Species: Danio rerio
Database: Alliance of Genome Resources curated wild-type expression
Description: Diencephalic nucleus which is part of the caudal tuberculum.  In trout the nucleus subglomerulosis receives gustatory information.
Identifier: ZFA:0000397
Parent terms: is a diencephalic nucleus; part of caudal tuberculum
Aspect: zebrafish anatomy

Genes expressed here (2):
- kiss1ra (KISS1 receptor a): (Adult, immunohistochemistry) PMID:31471710
- nos1 (nitric oxide synthase 1 (neuronal)): (Adult, RNA in situ) PMID:28951000
